# DCLK2 (doublecortin like kinase 2)

Organism: Homo sapiens
Source: KEA3, HIPPIE library
Content: binding partners from HIPPIE

Interacting proteins (7):
- HSP90AB1 (heat shock protein 90 alpha family class B member 1)
- HNRNPL (heterogeneous nuclear ribonucleoprotein L)
- ENO1 (enolase 1)
- DCTN1 (dynactin subunit 1)
- HSP90AA1 (heat shock protein 90 alpha family class A member 1)
- TSC22D3 (TSC22 domain family member 3)
- PKM (pyruvate kinase M1/2)
